# establishment or maintenance of polarity of follicular epithelium

Organism: Drosophila melanogaster
Source: Gene Ontology annotations
Aspect: biological process
Evidence codes: IGI genetic interaction; IMP mutant phenotype; IPI physical interaction

Any cellular process that results in the specification, formation or maintenance of a polarized follicular epithelial sheet.

Genes annotated directly (10):
- aPKC (atypical protein kinase C): involved in, IMP PMID:19789180
- awd (abnormal wing discs): involved in, IMP PMID:19581292
- crb (crumbs): involved in, IMP PMID:11076972
- Dg (Dystroglycan): involved in, IMP PMID:12441301
- dlg1 (discs large 1): involved in, IGI with l(2)gl PMID:10884224
- l(2)gl (lethal (2) giant larvae): involved in, IGI with dlg1 PMID:10884224
- Patj (patj): involved in, IPI with crb PMID:11076972
- scrib (scribble): involved in, IMP PMID:10884224
- sds22 (sds22): involved in, IMP PMID:19228425
- Vhl (von Hippel-Lindau): involved in, IMP PMID:20388653

Further genes annotated to more specific terms (19):
spoon, csw, Cbl, brn, rin, sty, Shc, lig, egh, Raf, sqd, Parp1, Egfr, kug, Dp, loco, Abi, orb, grk

Identifier: GO:0016334
Parent terms: is a establishment or maintenance of cell polarity; part of morphogenesis of follicular epithelium
Child terms with annotated genes: dorsal/ventral axis specification, ovarian follicular epithelium (15); anterior/posterior axis specification, follicular epithelium (3); establishment of planar polarity of follicular epithelium (2); maintenance of polarity of follicular epithelium (2)
